glycylpeptide N-tetradecanoyltransferase activity
Arabidopsis thaliana, Gene Ontology annotations

Catalysis of the reaction: tetradecanoyl-CoA + glycyl-peptide = CoA + N-tetradecanoylglycyl-peptide.

Identifier: GO:0004379
Synonyms: N-myristoyltransferase activity
Parent terms: is a myristoyltransferase activity
Aspect: molecular function
Evidence codes: IBA biological aspect of ancestor; IDA direct assay; IEA electronic annotation

Genes annotated directly (3):
- NMT1 (myristoyl-CoA:protein N-myristoyltransferase): enables, IDA PMID:17827350; IEA; IBA
- AT2G44175 (Acyl-CoA N-acyltransferases (NAT) superfamily protein): enables, IEA
- NMT2 (miscRNA): enables, IEA; IBA
